# GO0030203 glycosaminoglycan metabolic process

Organism: Mus musculus
Source: miEAA, miRWalk GO mature

microRNAs (5):
- mmu-let-7b-5p
- mmu-miR-301b-3p
- mmu-miR-340-5p
- mmu-miR-425-5p
- mmu-miR-7b-5p
